CEP15 (Homo sapiens): relations recorded in curated interaction databases

CEP15 interacts with CEP89 (IntAct/BioGRID) [PMID 26638075, 33961781]; DDX39A (BioGRID) [PMID 32393512]; DDX3Y (BioGRID) [PMID 33961781]; MAPT (IntAct) [PMID 35063084]; NCS1 (BioGRID) [PMID 33961781]; POTEF (BioGRID) [PMID 33961781]; SERPINA12 (BioGRID) [PMID 33961781]; SMPDL3B (BioGRID) [PMID 33961781]; YES1 (BioGRID) [PMID 33961781].